Organism: Homo sapiens
Source: Alliance of Genome Resources disease annotations
Evidence codes: IAGP association of genotype and phenotype

Associated genes (1):
- VKORC1 (vitamin K epoxide reductase complex subunit 1): implicated, IAGP PMID:14765194; IAGP

Disease: combined deficiency of vitamin K-dependent clotting factors 2
A hereditary combined deficiency of vitamin K-dependent clotting factors that has material basis in homozygous or compound heterozygous mutation in the VKORC1 gene on chromosome 16p11.2.
Identifier: DOID:0112174
Synonyms: combined deficiency of vitamin K-dependent clotting factors, type 2; VKCFD2
Parent terms: is a autosomal recessive disease; is a hereditary combined deficiency of vitamin K-dependent clotting factors; is a Coagulation Protein Disorders
